Organism: Rattus norvegicus
Source: Gene Ontology annotations
Aspect: biological process
Evidence codes: IDA direct assay; IEA electronic annotation; ISO sequence orthology

Genes annotated directly (3):
- Apln (apelin): involved in, IDA PMID:11359874; IEA
- Aplnr (apelin receptor): involved in, IEA; ISO
- App (amyloid beta precursor protein): involved in, ISO

GO term: positive regulation of G protein-coupled receptor internalization
Any process that activates or increases the frequency, rate or extent of G protein-coupled receptor internalization.
Identifier: GO:1904022
Synonyms: positive regulation of G-protein coupled receptor internalization; up regulation of G-protein coupled receptor internalization; up-regulation of G-protein coupled receptor internalization; upregulation of G-protein coupled receptor internalization
Parent terms: is a positive regulation of receptor internalization; is a regulation of G protein-coupled receptor internalization
Regulates: positively regulates G protein-coupled receptor internalization
